Organism: Homo sapiens
Source: miEAA, NPInter mature

microRNAs (1):
hsa-miR-106a-3p

microRNA set: LMO7-AS1
